prkag1
Homo sapiens, Harmonizome dataset GeneRIF Biological Term Annotations

protein kinase, AMP-activated, gamma 1 non-catalytic subunit. The protein encoded by this gene is a regulatory subunit of the AMP-activated protein kinase (AMPK). AMPK is a heterotrimer consisting of an alpha catalytic subunit, and non-catalytic beta and gamma subunits. AMPK is an important energy-sensing enzyme that monitors cellular energy status. In response to cellular metabolic stresses, AMPK is activated, and thus phosphorylates and inactivates acetyl-CoA carboxylase (ACC) and beta-hydroxy beta-methylglutaryl-CoA reductase (HMGCR), key enzymes involved in regulating de novo biosynthesis of fatty acid and cholesterol. This subunit is one of the gamma regulatory subunits of AMPK. Alternatively spliced transcript variants encoding distinct isoforms have been observed. [provided by RefSeq, Jul 2008] (NCBI Entrez Gene Database, 5571)

Set type: biological term
Association: gene-biological term associations from literature-supported statements describing functions of genes
Measurement: association by literature curation

Genes (2):
- DSCAM (DS cell adhesion molecule)
- PRKAG1 (protein kinase AMP-activated non-catalytic subunit gamma 1)
